Organism: Homo sapiens
Source: Harmonizome dataset MiRTarBase microRNA Targets
Set type: microRNA
Association: target gene-microRNA associations from low-throughput or high-throughput microRNA targeting studies
Measurement: association by data aggregation

Genes (1):
- LGALS3BP (galectin 3 binding protein)

Gene list: hsa-miR-596
microRNA 596. microRNAs (miRNAs) are short (20-24 nt) non-coding RNAs that are involved in post-transcriptional regulation of gene expression in multicellular organisms by affecting both the stability and translation of mRNAs. miRNAs are transcribed by RNA polymerase II as part of capped and polyadenylated primary transcripts (pri-miRNAs) that can be either protein-coding or non-coding. The primary transcript is cleaved by the Drosha ribonuclease III enzyme to produce an approximately 70-nt stem-loop precursor miRNA (pre-miRNA), which is further cleaved by the cytoplasmic Dicer ribonuclease to generate the mature miRNA and antisense miRNA star (miRNA*) products. The mature miRNA is incorporated into a RNA-induced silencing complex (RISC), which recognizes target mRNAs through imperfect base pairing with the miRNA and most commonly results in translational inhibition or destabilization of the target mRNA. The RefSeq represents the predicted microRNA stem-loop. [provided by RefSeq, Sep 2009] (NCBI Entrez Gene Database, 693181)
Link: http://mirtarbase.mbc.nctu.edu.tw/php/detail.php?mirtid=MIRT007309
